Organism: Gallus gallus
Source: Gene Ontology annotations
Aspect: biological process
Evidence codes: IBA biological aspect of ancestor; IEA electronic annotation; IMP mutant phenotype; ISS sequence or structural similarity

Genes annotated directly (4):
- ANKRD1 (ankyrin repeat domain 1): involved in, IMP (occurs in pectoral muscle) PMID:24644428
- LHX1 (LIM homeobox 1): involved in, ISS
- STK36 (serine/threonine kinase 36): involved in, IEA
- C12orf57 (C12orf57 homolog): involved in, IBA

Further genes annotated to more specific terms (5):
A0A8V0YHD2, A0A8V0ZN40, JAK2, MAPK3, VPS54

GO term: post-embryonic development
The process whose specific outcome is the progression of the organism over time, from the completion of embryonic development to the mature structure. See embryonic development.
Identifier: GO:0009791
Parent terms: is a multicellular organismal process; part of multicellular organism development
Child terms with annotated genes: larval development (2); post-embryonic animal morphogenesis (1); post-embryonic hemopoiesis (2)
